Transcription factor: ZNF396 (zinc finger protein 396)
Species: Homo sapiens
Database: ChEA3 tissue library, colon
Content: genes co-expressed with the factor in samples of this tissue

Co-expressed genes (300):
HYKK, PCBD2, ALG14, CRYZL1, HINFP, NDUFV3, SPRYD4, MPLKIP, AP5S1, PPIL6, MMACHC, ALG11, STPG1, ATG10, PTGES3L, CYB5R4, AK9, C17orf75, TAMM41, HAUS3, ZDHHC24, RP11-286N22.8, CHST12, CRYBB2P1, INO80C,
ZNF321P, FBXL18, SLC27A5, FHIT, HERC2P4, ZSWIM1, UTS2B, EFCAB11, SMYD4, STOML1, EFHC1, MORN1, ALG9, SDCCAG8, ARL17B, CD160, RPS27L, CDH8, ZSCAN5A, TMEM138, PAAF1, ZBTB25, SAR1B, SPEF2, PROSER3,
TSPAN31, ZNF785, C12orf43, C12orf76, TCEANC2, SGK3, SLC38A6, SFXN5, MTRFR, ZBTB3, AC009237.8, FAM221A, DFFB, CNKSR3, CCDC90B, POLR2J3, RP11-849H4.2, CATSPERG, USP8, TRIM38, BORCS8, CASP16P, ZNF345, ZNF250, TMEM134,
PIGP, PRKN, MBD5, LINS1, NSRP1, SLC25A53, AP1M1, FTO, NME6, ZNF814, MEIOC, CCDC144BP, HACE1, METTL2B, ZNF850, IRAK1BP1, QTMAN, IL23R, MTARC1, ALDH6A1, TUBGCP5, ZNF726, FAM177A1, TSLIG1, ZFP64,
ZNF585A, IFT20, CINP, UEVLD, PRR19, GANC, COPS5, RP5-1000K24.2, MR1, NMUR1, SLFN12L, ZNF791, ARL11, LIPT1, CSTPP1, PRORP, CCR4, SLC35E3, BET1, RBM23, NKAP, SDHAF4, ZNF568, TPTEP1, FYB2,
CTD-3105H18.18, CCDC157, PSTK, WDR31, RABL2B, PCDHB11, IGF1, PHC3, YAF2, CDKAL1, ZNF649, ZNF383, ZNF724, ELF2, ZNF875, RP11-307A17.2, PODNL1, FAM47E, DRC8, SCAND2P, ZNF200, ZNF577, PGBD4, SCAI, SAG,
ZNF682, LRRC57, ZNF774, ATP6V0D2, TTLL5, CCDC122, SSTR2, SCLY, ZNF382, LLPH, DNAI4, ZSWIM7, NMT2, MDS2, PEDS1, FAM228B, TMEM116, NGLY1, PXMP4, ATP9B, ZBTB8B, TERB1, CDH7, NANOG, GRM7,
MYLK3, ZNF557, GPATCH2L, ORC4, OPA3, HNRNPA1P54, THAP6, SFXN2, CMC2, GEMIN6, MANSC1, ZNG1C, ANKMY1, CFAP74, CMSS1, CDKL1, ATXN3, WDPCP, XKR5, SLC44A3-AS1, KCNV1, AC110926.4, ZNF527, RP11-169L17.3, SLC36A2,
METTL2A, SUGT1, ZNF26, COA8, ZNF226, SHISA9, HERC4, ZNF426, LRTOMT, ZNF793, TMEM192, ASB3, CFAP97D1, FAM153CP, MTHFD2L, TCF23, BNIPL, POMK, FSAF1, APOL4, TSPAN10, ZNF891, C15orf40, ODF2L, TTC5,
SLC35E2A, HTN1, CACNA1A, RP11-255H23.2, KIAA1328, INTU, COG8, TTPA, CYP4F8, ECD, ASCC1, ADAMTSL3, UBXN2A, NEDD4, LDHAL6CP, ZSCAN30, MITD1, ABCB9, WDFY2, DR1, KIF6, CYB561A3, CA5A, IAH1, ZNF506,
FAM241A, OLA1P3, APBA3, TBC1D31, REV3L, AP4S1, ZNF606, KYNU, MIPOL1, PPIAL4G, AC111200.2, RPS6KA5, FAM227A, PPP5D1P, NPFFR1, MTO1, ZNF480, RNF125, RP11-624J6.2, CYSLTR1, NME7, TBCK, CFLAR, GABRB3, CTD-2521M24.4,
C2orf81, CTC-539A10.7, MORC4, FAM74A4, GABPB2, SMAD2, ZNF19, ZNF573, ACBD7, ALDH2, TMEM45A, MAB21L3, CRX, SLC19A4P, NCMAP, KLRD1, TRIM73, ZNF7, DTD2, ZNF445, MCF2L2, TMEM212, RPAP2, RIPPLY3, DMC1
